Organism: Drosophila melanogaster
Source: FlyBase gene groups

2-oxoglutarate-dependent dioxygenases (OXRPMO2O) (54):
AlkB Asph CG10600 CG10814 CG11828 CG14331 CG14630 CG15539 CG15864 CG18231 CG18233 CG18234 CG18749 CG2211 CG30053 CG31013 CG31016 CG31021 CG31371 CG31524 CG32199 CG32201 CG34345 CG4036 CG4174
CG5321 CG6144 CG9698 Hph HSPBAP1 JMJD4 JMJD5 JMJD6 JMJD7 Kdm2 Kdm3 Kdm4A Kdm4B Kdm5 NO66 PH4alphaEFB PH4alphaMP PH4alphaNE1 PH4alphaNE2 PH4alphaNE3 PH4alphaPV PH4alphaSG1 PH4alphaSG2 Phyhd1 Plod
sud1 Tet Tmlh Utx

Unclassified dioxygenases (DIOX-U) (8):
- CG5493 (uncharacterized protein)
- v (vermilion)
- Hpd (4-hydroxyphenylpyruvate dioxygenase)
- hgo (homogentisate 1,2-dioxygenase)
- Adi1 (Acireductone dioxygenase 1)
- CG7550 (uncharacterized protein)
- ninaB (neither inactivation nor afterpotential B)
- CG30022 (uncharacterized protein)

Gene group: Dioxygenases (DIOX)
Identifier: FBgg0001709
Parent terms: subgroup of Oxidoreductases (OXR)
Child terms with annotated genes: 2-oxoglutarate-dependent dioxygenases (OXRPMO2O) (54); Unclassified dioxygenases (DIOX-U) (8)
